Gene set: SH3RF2
Species: Homo sapiens
Database: Harmonizome dataset Pathway Commons Protein-Protein Interactions
Description: SH3 domain containing ring finger 2.  (NCBI Entrez Gene Database, 153769)
Link: http://www.ncbi.nlm.nih.gov/gene/153769
Set type: interacting protein
Association: protein-protein associations from low-throughput or high-throughput protein-protein interaction data
Measurement: association by data aggregation

Genes (24):
- SH3RF1 (SH3 domain containing ring finger 1)
- U2AF2 (U2 small nuclear RNA auxiliary factor 2)
- CCDC50 (coiled-coil domain containing 50)
- PPP1CA (protein phosphatase 1 catalytic subunit alpha)
- CUL4A (cullin 4A)
- LSM12 (LSM12 homolog)
- UBE2N (ubiquitin conjugating enzyme E2 N)
- EIF4A1 (eukaryotic translation initiation factor 4A1)
- DNTTIP1 (deoxynucleotidyltransferase terminal interacting protein 1)
- NSMAF (neutral sphingomyelinase activation associated factor)
- DDX6 (DEAD-box helicase 6)
- RAC1 (Rac family small GTPase 1)
- HSP90AA1 (heat shock protein 90 alpha family class A member 1)
- G3BP1 (G3BP stress granule assembly factor 1)
- APP (amyloid beta precursor protein)
- KARS1 (lysyl-tRNA synthetase 1)
- PCMT1 (protein-L-isoaspartate (D-aspartate) O-methyltransferase)
- NUFIP2 (nuclear FMR1 interacting protein 2)
- RAD23A (RAD23 nucleotide excision repair protein A)
- FASLG (Fas ligand)
- DDX1 (DEAD-box helicase 1)
- PAK4 (p21 (RAC1) activated kinase 4)
- HSP90AB1 (heat shock protein 90 alpha family class B member 1)
- PPP1CC (protein phosphatase 1 catalytic subunit gamma)
